GO term: negative regulation of calcium-mediated signaling
Species: Gallus gallus
Database: Gene Ontology annotations
Description: Any process that stops, prevents, or reduces the frequency, rate or extent of calcium-mediated signaling.
Identifier: GO:0050849
Synonyms: down regulation of calcium-mediated signaling; down-regulation of calcium-mediated signaling; downregulation of calcium-mediated signaling; negative regulation of calcium-mediated signalling
Parent terms: is a regulation of calcium-mediated signaling; is a negative regulation of intracellular signal transduction
Regulates: negatively regulates calcium-mediated signaling
Child terms with annotated genes: negative regulation of calcineurin-mediated signaling (7)
Aspect: biological process
Evidence codes: IEA electronic annotation

Genes annotated directly (2):
- ITPR1 (inositol 1,4,5-trisphosphate receptor type 1): involved in, IEA
- SLC24A4 (solute carrier family 24 member 4): involved in, IEA

Further genes annotated to more specific terms (7):
ATP2B4, CHP1, FHL2, HOMER2, MYOZ1, MYOZ2, RCAN1
